Timothy Syndrome
Homo sapiens, Harmonizome dataset DisGeNET Gene-Disease Associations

An autosomal dominant disease that is characterized by cardiac, hand/foot, facial, and neurodevelopmental features. The two forms are type 1 (classic) and type 2, a rare form caused by mutations in a transcript variant of CACNA1C. (Human Disease Ontology, DOID_0060173)

Link: https://www.disgenet.org/browser/0/1/0/C1832916
Set type: disease
Association: gene-disease associations curated from genetic association studies
Measurement: genetic association by data aggregation from genome-wide association and other genetic association studies

Genes (31):
CACNA1F, GRHL3, C1QBP, KCNJ2, SHOX, CHPT1, VDR, CDK5, CD8A, ST14, CDX2, DHDDS, TSC1, SLC12A3, PEX13, TH, CACNA1C, TP53, HEXD, AMELX, TESC, SPINT1, GH1, GSK3B, OGA,
SHANK3, ING2, TYMS, RPGRIP1L, GPT, KCNQ1
